systemic scleroderma
Caenorhabditis elegans, Alliance of Genome Resources disease annotations

A scleroderma that is characterized by fibrosis (or hardening) of the skin and major organs, as well as vascular alterations, and autoantibodies.

Identifier: DOID:418
Synonyms: progressive scleroderma; progressive systemic sclerosis; scleroderma syndrome; systemic sclerosis
Parent terms: is a scleroderma
Child terms with annotated genes: limited scleroderma (10); diffuse scleroderma (17)
Evidence codes: IEA electronic annotation

Associated genes (45):
- cav-1 (Caveolin;Caveolin-1): marker via orthology, IEA based on CAV1 (Hsa) | implicated via orthology, IEA based on CAV1 (Hsa)
- chil-18 (GH18 domain-containing protein): marker via orthology, IEA based on CHI3L1 (Hsa)
- srp-8 (Serpin domain-containing protein): marker via orthology, IEA based on AGT (Hsa), SERPINE1 (Hsa), SERPINF2 (Hsa)
- hmg-1.2 (High mobility group protein 1.2): marker via orthology, IEA based on HMGB1 (Hsa)
- smf-1 (NRAMP-like transporter smf-1): implicated via orthology, IEA based on SLC11A1 (Hsa)
- ver-4 (Tyrosine-protein kinase receptor ver-4): marker via orthology, IEA based on FLT4 (Hsa), KDR (Hsa)
- sta-1 (Signal transducer and activator of transcription 1): implicated via orthology, IEA based on STAT4 (Hsa)
- ver-3 (Tyrosine-protein kinase receptor ver-3): marker via orthology, IEA based on FLT4 (Hsa), KDR (Hsa)
- gpx-3 (Glutathione peroxidase 3): marker via orthology, IEA based on GPX3 (Hsa)
- zmp-5 (Peptidase metallopeptidase domain-containing protein): implicated via orthology, IEA based on MMP3 (Hsa) | marker via orthology, IEA based on MMP1 (Hsa); IEA based on MMP1 (Hsa), MMP3 (Hsa)
- zmp-6 (Peptidase metallopeptidase domain-containing protein): implicated via orthology, IEA based on MMP3 (Hsa) | marker via orthology, IEA based on MMP3 (Hsa)
- daf-1 (Cell surface receptor daf-1): implicated via orthology, IEA based on Tgfbr1 (Mmu)
- smf-2 (NRAMP-like transporter smf-2): implicated via orthology, IEA based on SLC11A1 (Hsa)
- smf-3 (NRAMP-like transporter smf-3): implicated via orthology, IEA based on SLC11A1 (Hsa)
- arx-4 (putative actin-related protein 2/3 complex subunit 2): marker via orthology, IEA based on ARPC2 (Hsa)
- Y46B2A.3 (Fibrinogen C-terminal domain-containing protein): marker via orthology, IEA based on MUC1 (Hsa)
- cnp-2 (Calcineurin-interacting protein 2): marker via orthology, IEA based on MUC1 (Hsa)
- lin-12 (lin-12/Notch intracellular domain): implicated via orthology, IEA based on NOTCH4 (Hsa)
- gpx-5 (Glutathione peroxidase): marker via orthology, IEA based on GPX3 (Hsa)
- cht-1 (putative endochitinase): marker via orthology, IEA based on CHI3L1 (Hsa)
- ver-1 (Protein ver-1): marker via orthology, IEA based on FLT4 (Hsa), KDR (Hsa)
- zig-10 (Ig-like domain-containing protein): marker via orthology, IEA based on JAM3 (Hsa)
- sma-6 (Serine/threonine-protein kinase receptor sma-6): implicated via orthology, IEA based on Tgfbr1 (Mmu)
- srp-7 (Serpin domain-containing protein): marker via orthology, IEA based on AGT (Hsa), SERPINF2 (Hsa)
- K03B8.6 (uncharacterized protein): implicated via orthology, IEA based on MMP9 (Hsa)
- chil-13 (GH18 domain-containing protein): marker via orthology, IEA based on CHI3L1 (Hsa)
- hrpl-1 (RRM domain-containing protein): implicated via orthology, IEA based on HNRNPL (Hsa)
- nex-2 (Annexin): implicated via orthology, IEA based on ANXA5 (Hsa)
- cav-2 (Caveolin-2): implicated via orthology, IEA based on CAV1 (Hsa) | marker via orthology, IEA based on CAV1 (Hsa)
- ast-1 (Transcription factor ast-1): implicated via orthology, IEA based on Fli1 (Mmu)
- srp-6 (Serpin domain-containing protein): marker via orthology, IEA based on AGT (Hsa)
- chil-11 (GH18 domain-containing protein): marker via orthology, IEA based on CHI3L1 (Hsa)
- chil-17 (GH18 domain-containing protein): marker via orthology, IEA based on CHI3L1 (Hsa)
- gst-23 (Glutathione S-transferase): implicated via orthology, IEA based on GSTM1 (Hsa)
- chil-23 (GH18 domain-containing protein): marker via orthology, IEA based on CHI3L1 (Hsa)
- chil-15 (GH18 domain-containing protein): marker via orthology, IEA based on CHI3L1 (Hsa)
- ptpn-22 (Protein-tyrosine-phosphatase): implicated via orthology, IEA based on PTPN22 (Hsa)
- srp-2 (Serpin domain-containing protein): marker via orthology, IEA based on AGT (Hsa), SERPINE1 (Hsa), SERPINF2 (Hsa)
- gst-10 (Glutathione S-transferase P 10;glutathione transferase): implicated via orthology, IEA based on GSTM1 (Hsa)
- mua-3 (Transmembrane cell adhesion receptor mua-3): implicated via orthology, IEA based on FBN1 (Hsa); IEA based on FBN1 (Hsa), Fbn1 (Mmu)
- gpx-4 (Glutathione peroxidase): marker via orthology, IEA based on GPX3 (Hsa)
- chil-24 (GH18 domain-containing protein): marker via orthology, IEA based on CHI3L1 (Hsa)
- chil-2 (GH18 domain-containing protein): marker via orthology, IEA based on CHI3L1 (Hsa)
- acn-1 (Inactive angiotensin-converting enzyme-related protein): marker via orthology, IEA based on ACE (Hsa)
- chil-8 (GH18 domain-containing protein): marker via orthology, IEA based on CHI3L1 (Hsa)

Further genes annotated to more specific terms (7):
- haf-8 (HAlF transporter (PGP related))
- F25D1.3 (Interleukin-17)
- pik-1 (Pelle-like serine/threonine-protein kinase pik-1)
- haf-7 (HAlF transporter (PGP related))
- top-2 (DNA topoisomerase 2 top-2)
- C32B5.7 (Peptidase C1A papain C-terminal domain-containing protein)
- wrn-1 (ATP-dependent helicase wrn-1)
